# Ophthalmoparesis

Organism: Homo sapiens
Source: DisGeNET, all sources
Class: Sign or Symptom

Score 0.3 or more (2):
NPC1 MGME1

Score 0.1 to 0.3 (51):
POLG, CHRNE, TWNK, CACNA1S, CHAT, CHRNA1, CHRNB1, CHRND, COL13A1, DES, ATN1, GABRA3, GFPT1, KRT5, KRT14, LAMB2, LRP4, MAPT, MT-ATP6, MT-CO1, MT-CO2, MT-CO3, MT-ND1, MT-ND2, MT-ND3,
MT-ND4, MT-ND5, MT-ND6, MT-TF, MT-TH, MT-TK, MT-TL1, MT-TQ, MT-TS1, MT-TS2, MT-TV, MT-TW, MUSK, RAPSN, ATXN1, SCN4A, SLC25A1, COLQ, TCIRG1, AFG3L2, PTPN22, SLC5A7, AK9, DOK7, AGRN,
KCNJ18

Score below 0.1, mostly text-mined (8):
CACNA1A, TYMP, LY6E, MTM1, ATXN2, TGFB1, SCO2, CHMP1B

UMLS: C0751401
